Gene set: MYLK4
Species: Homo sapiens
Database: Harmonizome dataset Kinase Library Serine Threonine Kinome Atlas
Description: myosin light chain kinase family, member 4.  (NCBI Entrez Gene Database, 340156)
Set type: kinase
Association: substrate-kinase associations from high-thorughput phosphoproteomics data
Measurement: protein phosphorylation by PSPA

Genes (100):
SPEG IER2 SON PRICKLE3 PLIN1 EMSY HEATR3 TOR4A WDR81 TERF2IP BAHD1 NCF1 MICALL1 PPP1R10 UBE2O KIF23 USP13 RPL34 WRNIP1 TRA2A PDE3A PDE3B MYD88 SCAF1 PLEC
TRPS1 LTF FRMD4B PRPF38B NGEF PELI1 USP40 RPS6 PRR14L PTPDC1 CTDSPL2 ZNF687 PBRM1 TEX2 MVD SOX9 SRSF2 RNF157 ATR DEPDC5 S1PR1 RASAL3 DLC1 SASH1 PI4KB
PTPN12 RIMS3 PRKD1 PRKD2 PRKD3 RARA SALL3 KNL1 RARG SYN1 GABRB3 MIDEAS HNRNPU TMEM131 OBSCN EOMES PABIR1 PYGO2 CDCA2 PHF3 DSP CHERP IL1A KCNN2 SLC14A2
GRIN1 SYMPK GPR174 SETD1A EI24 PPIP5K2 TWIST1 YJU2B SPN RASSF1 CDK13 CDC25A NCAPH NHS SRRM2 RSBN1 KCNK9 KCNK2 NUFIP2 MORC3 ASH1L INCENP SP100 CARD11 CDK17
